# abnormal serotonergic neuron morphology

Organism: Mus musculus
Source: Mouse Genome Informatics, Mammalian Phenotype annotations of single-gene genotypes

any structural anomaly of the neurons that secrete serotonin

Genes whose perturbation gives this phenotype (8):
- Bdnf (brain derived neurotrophic factor): Bdnf<tm1Par>/Bdnf<+> PMID:10611369
- En1 (engrailed 1): En1<tm1(Otx2)Wrst>/En1<+> PMID:12764108
- Fev (FEV transcription factor, ETS family member): Fev<tm1Esd>/Fev<tm2.1Esd> PMID:20818386; Fev<tm1Esd>/Fev<tm1Esd> PMID:20818386
- Nkx2-2 (NK2 homeobox 2): Nkx2-2<tm1Jlr>/Nkx2-2<tm1Jlr> PMID:10217145
- Pcdha: Pcdha<tm5.1Tyag>/Pcdha<tm5.1Tyag> PMID:19625505; Pcdha<tm3Tyag>/Pcdha<tm3Tyag> PMID:19625505
- Slc6a4 (solute carrier family 6 (neurotransmitter transporter, serotonin), member 4): Slc6a4<tm1Grch>/Slc6a4<tm1Grch> PMID:14625138
- Slitrk2 (SLIT and NTRK-like family, member 2): Slitrk2<tm1.1Jaru>/Slitrk2<tm1.1Jaru> PMID:35789858
- Tph2 (tryptophan hydroxylase 2): Tph2<tm1.2Kpl>/Tph2<tm1.2Kpl> PMID:18665319

Identifier: MP:0003877
Parent terms: is a abnormal neuron morphology
